Organism: Macaca mulatta
Source: Gene Ontology annotations
Aspect: biological process
Evidence codes: IBA biological aspect of ancestor; IEA electronic annotation; ISS sequence or structural similarity

Genes annotated directly (4):
- GBE1 (1,4-alpha-glucan branching enzyme 1): involved in, IEA; IBA
- GYG1 (glycogenin 1): involved in, IEA; IBA
- GYS1: involved in, IBA; IEA; ISS
- GYS2: involved in, IEA; IBA

Genes annotated directly: involved in, IEA (9):
- PGM2 (phosphoglucomutase 2)
- NR1D1 (nuclear receptor subfamily 1 group D member 1)
- UGP2 (UDP-glucose pyrophosphorylase 2)
- EPM2A (EPM2A glucan phosphatase, laforin)
- NHLRC1 (NHL repeat containing E3 ubiquitin protein ligase 1)
- GYG2 (glycogenin 2)
- PPP1R3C (protein phosphatase 1 regulatory subunit 3C)
- ACADM (acyl-CoA dehydrogenase medium chain)
- AGL (amylo-alpha-1, 6-glucosidase, 4-alpha-glucanotransferase)

GO term: glycogen biosynthetic process
The chemical reactions and pathways resulting in the formation of glycogen, a polydisperse, highly branched glucan composed of chains of D-glucose residues.
Identifier: GO:0005978
Synonyms: glycogen anabolism; glycogen biosynthesis; glycogen formation; glycogen synthesis
Parent terms: is a glycogen metabolic process; is a glucan biosynthetic process
